# MP_ABNORMAL_OLFACTORY_BULB_GLOMERULAR_LAYER_MORPHOLOGY

Organism: Mus musculus
Source: MSigDB 2026.2.Mm, Mammalian Phenotype Ontology

any structural anomaly in the most superficial layer of the olfactory bulb that consists of mitral cell dendritic arborizations, olfactory nerve fibers, and periglomerular cells

Members (13):
- Ccdc88a (coiled coil domain containing 88A)
- Cnga3 (cyclic nucleotide gated channel alpha 3)
- Dlx5 (distal-less homeobox 5)
- Gucy2d (guanylate cyclase 2d)
- Hcn4 (hyperpolarization-activated, cyclic nucleotide-gated K+ 4)
- Kirrel2 (kirre like nephrin family adhesion molecule 2)
- Kirrel3 (kirre like nephrin family adhesion molecule 3)
- Pink1 (PTEN induced putative kinase 1)
- Plxnb2 (plexin B2)
- Rora (RAR-related orphan receptor alpha)
- Sh2d3c (SH2 domain containing 3C)
- Tbr1 (T-box brain transcription factor 1)
- Zeb1 (zinc finger E-box binding homeobox 1)

Exact source: MP:0009948
